Organism: Drosophila melanogaster
Source: Gene Ontology annotations
Aspect: biological process
Evidence codes: IBA biological aspect of ancestor; IEA electronic annotation

Genes annotated directly (1):
- Ho: involved in, IBA; IEA

GO term: heme catabolic process
The chemical reactions and pathways resulting in the breakdown of heme, any compound of iron complexed in a porphyrin (tetrapyrrole) ring.
Identifier: GO:0042167
Synonyms: haem catabolic process; haem catabolism; heme breakdown; heme catabolism; heme degradation
Parent terms: is a porphyrin-containing compound catabolic process; is a heme metabolic process; is a pigment catabolic process
